achromatopsia 3
Rattus norvegicus, Alliance of Genome Resources disease annotations

An achromatopsia that has material basis in homozygous or compound heterozygous mutation in the CNGB3 gene on chromosome 8q2.

Identifier: DOID:0110008
Synonyms: ACHM1; ACHM 3; ACHM3; Achromatopsia (cone degeneration, hemeralopia); Achromatopsia with myopia; CNGB3-RELATED DISORDER
Parent terms: is a autosomal recessive disease; is a achromatopsia
Evidence codes: IEA electronic annotation

Associated genes (1):
- Cngb3 (cyclic nucleotide gated channel subunit beta 3): implicated via orthology, IEA based on CNGB3 (Hsa), Cngb3 (Mmu)
